Organism: Homo sapiens
Source: Harmonizome dataset NURSA Protein Complexes
Set type: protein complex
Association: protein-protein complex associations by identification of protein in complex recovered using IP-MS
Measurement: protein complex by immuno-precipitation followed by mass spectrometry

Genes (72):
PREX2, ASH2L, HSPA1B, UNC13B, TUBB6, HSP90AA1, INO80, PCBP1, CDAN1, DCD, DOCK8, EEF1A2, HCFC1, CPD, HSPA1A, NDRG1, DARS1, TUBA3E, HSPA6, TUBA1C, PQBP1, VIM, PAXIP1, EEF1G, WBP11,
CEP170, HSPB1, HNRNPM, CDT1, CLTC, GMNN, SLTM, RPS3, LRCH3, CCDC102A, TBL1XR1, AXIN1, NUCLEOLIN, TARDBP, HSPA8, OTUD4, DNM2, ASXL2, UBQLN4, HSP90B1, TRIM28, LMNA, SERPINC1, EEF1A1, MTCL1,
HSP90AB1, RBBP5, HSPA2, APC2, TUBB4B, OTOP3, CTNNB1, HSPA5, TUBB7P, UHRF1, NCOA6, TUBB, FKBP10, MAP2K2, MEFV, KIF2C, IKBIP, GTF3C2, ACTB, MAD1L1, EPRS1, TUBB2A

Set: EPI-1746-1 (VAV1)
